GO term: serine-tRNA ligase activity
Species: Macaca mulatta
Database: Gene Ontology annotations
Description: Catalysis of the reaction: ATP + L-serine + tRNA(Ser) = AMP + diphosphate + L-seryl-tRNA(Ser). Also catalyzes the formation of L-seryl-tRNA(Sec) from tRNA(Sec), the special tRNA for selenocysteine.
Identifier: GO:0004828
Synonyms: seryl-tRNA synthetase activity
Parent terms: is a aminoacyl-tRNA ligase activity
Aspect: molecular function
Evidence codes: IBA biological aspect of ancestor; IEA electronic annotation

Genes annotated directly (2):
- SARS1 (seryl-tRNA synthetase 1): enables, IEA; IBA
- SARS2 (seryl-tRNA synthetase 2, mitochondrial): enables, IEA; IBA
